regulation protein catabolic process at presynapse
Mus musculus, Gene Ontology annotations

Any process that modulates the frequency, rate or extent of the chemical reactions and pathways resulting in the breakdown of a protein at the presynapse.

Identifier: GO:0140251
Parent terms: is a regulation protein catabolic process at synapse
Aspect: biological process
Evidence codes: EXP inferred from experiment; IDA direct assay; IEA electronic annotation; IEP expression pattern; IMP mutant phenotype; ISO sequence orthology

Genes annotated directly (4):
- Plekhg5 (pleckstrin homology and RhoGEF domain containing G5): involved in, IDA (occurs in hippocampal formation) PMID:29084947; IMP (occurs in hippocampal formation) PMID:29084947
- Prkn (parkin RBR E3 ubiquitin protein ligase): involved in, IDA (occurs in dopaminergic synapse; occurs in striatum) PMID:29311685; IEP (occurs in dopaminergic synapse; occurs in striatum) PMID:29311685; IMP (occurs in dopaminergic synapse; occurs in striatum) PMID:29311685
- Rab26 (RAB26, member RAS oncogene family): involved in, IEA; ISO
- Usp5 (ubiquitin specific peptidase 5 (isopeptidase T)): involved in, EXP (occurs in dorsal root ganglion) PMID:25189210; IDA (occurs in dorsal root ganglion) PMID:25189210; IEP (occurs in dorsal root ganglion) PMID:25189210; IMP (occurs in dorsal root ganglion) PMID:25189210
